Organism: Homo sapiens
Source: MSigDB 2026.2.Hs, WikiPathways

Members (32):
CCNT1, CDK9, CREBBP, EP300, HDAC1, HDAC2, HDAC3, HDAC4, HDAC5, HDAC7, HDAC8, HDAC9, HEXIM1, NELFA, NELFB, NELFCD, NELFE, NFATC1, NFATC2, NFATC3, NFATC4, NFKB1, NFKBIA, PPP3CA, PPP3CB,
PPP3CC, PPP3R1, PPP3R2, RELA, SP1, SUPT4H1, SUPT5H

Set: WP_INITIATION_OF_TRANSCRIPTION_AND_TRANSLATION_ELONGATION_AT_THE_HIV_1_LTR
Initiation of transcription and translation elongation at the HIV 1 LTR
Exact source: WP3414
